microRNA set: insulin receptor binding (GO:0005158)
Species: Rattus norvegicus
Database: miEAA, GO Annotations indirect mature

microRNAs (8):
rno-miR-195-5p rno-miR-378a-3p rno-miR-139-5p rno-miR-29a-3p rno-miR-1-3p rno-miR-206-3p rno-miR-30a-5p rno-miR-320-3p
